Organism: Mus musculus
Source: miEAA, GO Annotations indirect mature

microRNAs (3):
mmu-miR-181a-5p, mmu-miR-190a-5p, mmu-miR-9-5p

microRNA set: guanylate kinase activity (GO:0004385)
